Organism: Homo sapiens
Source: Enrichr library GWAS Catalog 2025
Set type: genes mapped to variants associated with a trait
Resource: https://www.ebi.ac.uk/gwas

Genes (55):
ADAM18, ADAMTS9, ALX3, BACH2, BICD2, CACNA1D, CCDC27, CEP120, CHAC1, CMSS1, CNTN6, CNTNAP2, COBL, CYP2E1, DLL4, DNAH10, EPHB1, EYA2, FKTN, GUCY1A2, IRS1, LARGE1, LPP, LRRC47, LUZP2,
LY86, LYPLAL1, OPCML, POU3F1, PRICKLE1, RHOV, RORB, RPS14, RPS29, SLC6A17, SLC7A10, SNX10, SORBS2, SPINT1, STRIP1, SUCLA2, TAL2, TBC1D23, TBXT, TMEM38B, TOX, TP73, TRAK1, TUSC1, UBE2E2,
UBL4B, VPS18, ZFAT, ZNF484, ZNF664

Gene set: VISCERAL ADIPOSE TISSUE/SUBCUTANEOUS ADIPOSE TISSUE RATIO
